Organism: Dictyostelium discoideum
Source: Gene Ontology annotations
Aspect: cellular component
Evidence codes: IBA biological aspect of ancestor; IEA electronic annotation; ISS sequence or structural similarity

Genes annotated directly (5):
- nfyC-1 (hypothetical protein): part of, ISS; IBA
- nfyA (hypothetical protein): part of, IEA; ISS; IBA
- nfyB (hypothetical protein): part of, IEA; ISS; IBA
- DDB_G0268506 (hypothetical protein): part of, IBA
- nfyC-2 (hypothetical protein): part of, ISS; IBA

GO term: CCAAT-binding factor complex
A heteromeric transcription factor complex that binds to the CCAAT-box upstream of promoters; functions as both an activator and a repressor, depending on its interacting cofactors. Typically trimeric consisting of NFYA, NFYB and NFYC subunits. In Saccharomyces, it activates the transcription of genes in response to growth in a nonfermentable carbon source and consists of four known subunits: HAP2, HAP3, HAP4 and HAP5.
Identifier: GO:0016602
Parent terms: is a RNA polymerase II transcription regulator complex
